Disease: developmental and epileptic encephalopathy 102
Species: Rattus norvegicus
Database: Alliance of Genome Resources disease annotations
Description: A developmental and epileptic encephalopathy characterized by global developmental delay and severe to profoundly impaired intellectual development with inability to walk or speak that has material basis in homozygous or compound heterozygous mutations in the SLC38A3 gene on chromosome 3p21.
Identifier: DOID:0070388
Synonyms: DEE102; early infantile epileptic encephalopathy 102
Parent terms: is a autosomal recessive disease; is a developmental and epileptic encephalopathy
Evidence codes: IEA electronic annotation

Associated genes (1):
- Slc38a3 (solute carrier family 38, member 3): implicated via orthology, IEA based on SLC38A3 (Hsa)
